lipase binding
Mus musculus, Gene Ontology annotations

Binding to a lipase.

Identifier: GO:0035473
Parent terms: is a enzyme binding
Aspect: molecular function
Evidence codes: IBA biological aspect of ancestor; IEA electronic annotation; IPI physical interaction; ISO sequence orthology

Genes annotated directly (6):
- Clps (colipase, pancreatic): enables, IEA
- Faf2 (Fas associated factor family member 2): enables, ISO; IEA
- Gpihbp1 (GPI-anchored HDL-binding protein 1): enables, IPI with UniProtKB:Q29524 PMID:17403372; IBA; ISO
- Lrpap1 (low density lipoprotein receptor-related protein associated protein 1): enables, IBA; ISO; IEA
- Plin3 (perilipin 3): enables, IEA
- Plin5 (perilipin 5): enables, IPI with Lipe PMID:19717842; IPI with Pnpla2 PMID:21148142; ISO; IEA

Genes annotated directly: enables, IEA; ISO (5):
Angptl3, Apoa5, Angptl4, Apoh, Apob
